Confusion
Homo sapiens, Human Phenotype Ontology gene annotations

Lack of clarity and coherence of thought, perception, understanding, or action.

Identifier: HP:0001289
Synonyms: Disorientation; Easily confused; Mental disorientation
Parent terms: is a Cognitive impairment
Child terms with annotated genes: Delirium (10)

Genes with this phenotype in their diseases (72):
- TREM2 (triggering receptor expressed on myeloid cells 2): Early-onset autosomal dominant Alzheimer disease (ORPHA:1020, very frequent)
- TRANK1 (tetratricopeptide repeat and ankyrin repeat containing 1): Kleine-Levin syndrome (ORPHA:33543, very frequent)
- MEFV (MEFV innate immunity regulator, pyrin): Behçet disease (ORPHA:117, frequent)
- ATP1A2 (ATPase Na+/K+ transporting subunit alpha 2): Familial or sporadic hemiplegic migraine (ORPHA:569, frequent); migraine, familial hemiplegic, 2 (OMIM:602481, 7/8)
- HLA-DQB1 (major histocompatibility complex, class II, DQ beta 1): inherited Creutzfeldt-Jakob disease (OMIM:123400)
- ATP13A2 (ATPase cation transporting 13A2): Kufor-Rakeb syndrome (ORPHA:306674, frequent)
- TBP (TATA-box binding protein): spinocerebellar ataxia type 17 (OMIM:607136)
- ALAD (aminolevulinate dehydratase): Porphyria due to ALA dehydratase deficiency (ORPHA:100924, occasional)
- KLRC4 (killer cell lectin like receptor C4): Behçet disease (ORPHA:117, frequent)
- IFNGR1 (interferon gamma receptor 1): Behçet disease (ORPHA:117, frequent)
- FAS (Fas cell surface death receptor): Behçet disease (ORPHA:117, frequent)
- MMACHC (metabolism of cobalamin associated C): methylmalonic aciduria and homocystinuria type cblC (OMIM:277400)
- PRNP (prion protein (Kanno blood group)): Inherited Creutzfeldt-Jakob disease (ORPHA:282166, frequent); inherited Creutzfeldt-Jakob disease (OMIM:123400)
- ABCD1 (ATP binding cassette subfamily D member 1): X-linked cerebral adrenoleukodystrophy (ORPHA:139396, occasional)
- NAGS (N-acetylglutamate synthase): hyperammonemia due to N-acetylglutamate synthase deficiency (OMIM:237310); Hyperammonemia due to N-acetylglutamate synthase deficiency (ORPHA:927, occasional)
- SCN1A (sodium voltage-gated channel alpha subunit 1): Familial or sporadic hemiplegic migraine (ORPHA:569, frequent)
- RYR1 (ryanodine receptor 1): Exercise-induced malignant hyperthermia (ORPHA:466650, occasional)
- IL23R (interleukin 23 receptor): Behçet disease (ORPHA:117, frequent)
- CPOX (coproporphyrinogen oxidase): hereditary coproporphyria (OMIM:121300)
- CUBN (cubilin): Imerslund-Grasbeck syndrome type 1 (OMIM:261100)
- ERCC4 (ERCC excision repair 4, endonuclease catalytic subunit): Xeroderma pigmentosum-Cockayne syndrome complex (ORPHA:220295, frequent)
- LAMB1 (laminin subunit beta 1): adult-onset leukoencephalopathy without lacunae (OMIM:621424, 1/1)
- GNAS (GNAS complex locus): Pseudohypoparathyroidism type 1A (ORPHA:79443, occasional); Pseudohypoparathyroidism type 1C (ORPHA:79444, occasional)
- UQCRH (ubiquinol-cytochrome c reductase hinge protein): mitochondrial complex III deficiency, nuclear type 11 (OMIM:620137, 2/2)
- TBK1 (TANK binding kinase 1): encephalopathy, acute, infection-induced (herpes-specific), susceptibility to, 8 (OMIM:617900)
- HLA-B (major histocompatibility complex, class I, B): Behçet disease (ORPHA:117, frequent)
- SLC25A13 (solute carrier family 25 member 13): citrullinemia, type II, adult-onset (OMIM:603471, 5/19); Citrullinemia type II (ORPHA:247585, frequent)
- NAXE (NAD(P)HX epimerase): NAD(P)HX epimerase deficiency (ORPHA:555407, frequent)
- CACNA1A (calcium voltage-gated channel subunit alpha1 A): Familial or sporadic hemiplegic migraine (ORPHA:569, frequent); migraine, familial hemiplegic, 1 (OMIM:141500)
- CDKN1B (cyclin dependent kinase inhibitor 1B): Multiple endocrine neoplasia type 1 (ORPHA:652, occasional)
- VPS13C (vacuolar protein sorting 13 homolog C): autosomal recessive early-onset Parkinson disease 23 (OMIM:616840, 1/3)
- TOMM40 (translocase of outer mitochondrial membrane 40): Early-onset autosomal dominant Alzheimer disease (ORPHA:1020, very frequent)
- PRDX1 (peroxiredoxin 1): methylmalonic aciduria and homocystinuria type cblC (OMIM:277400)
- ADAMTS13 (ADAM metallopeptidase with thrombospondin type 1 motif 13): congenital thrombotic thrombocytopenic purpura (OMIM:274150)
- ERCC3 (ERCC excision repair 3, TFIIH core complex helicase subunit): Xeroderma pigmentosum-Cockayne syndrome complex (ORPHA:220295, frequent)
- APP (amyloid beta precursor protein): Early-onset autosomal dominant Alzheimer disease (ORPHA:1020, very frequent)
- UBAC2 (UBA domain containing 2): Behçet disease (ORPHA:117, frequent)
- CTSF (cathepsin F): neuronal ceroid lipofuscinosis 13 (OMIM:615362, 1/4)
- CDKN2B (cyclin dependent kinase inhibitor 2B): Multiple endocrine neoplasia type 1 (ORPHA:652, occasional)
- TLR3 (toll like receptor 3): immunodeficiency 83, susceptibility to viral infections (OMIM:613002, 1/1)
- IL10 (interleukin 10): Behçet disease (ORPHA:117, frequent)
- CHRNA2 (cholinergic receptor nicotinic alpha 2 subunit): autosomal dominant nocturnal frontal lobe epilepsy 4 (OMIM:610353)
- ERAP1 (endoplasmic reticulum aminopeptidase 1): Behçet disease (ORPHA:117, frequent)
- IL12A-AS1 (IL12A antisense RNA 1): Behçet disease (ORPHA:117, frequent)
- ALDH4A1 (aldehyde dehydrogenase 4 family member A1): Hyperprolinemia type 2 (ORPHA:79101, occasional)
- NOTCH3 (notch receptor 3): CADASIL (ORPHA:136, occasional)
- PRDM8 (PR/SET domain 8): PRDM8-related progressive myoclonus epilepsy (ORPHA:324290, occasional)
- MAN2B1 (mannosidase alpha class 2B member 1): Alpha-mannosidosis, infantile form (ORPHA:309282, occasional); Alpha-mannosidosis, adult form (ORPHA:309288, occasional)
- SLC22A5 (solute carrier family 22 member 5): Systemic primary carnitine deficiency (ORPHA:158, very frequent); systemic primary carnitine deficiency disease (OMIM:212140)
- TLR4 (toll like receptor 4): Behçet disease (ORPHA:117, frequent)
- IVD (isovaleryl-CoA dehydrogenase): Isovaleric acidemia (ORPHA:33, occasional)
- SORL1 (sortilin related receptor 1): Early-onset autosomal dominant Alzheimer disease (ORPHA:1020, very frequent)
- IL12A (interleukin 12A): Behçet disease (ORPHA:117, frequent)
- CCR1 (C-C motif chemokine receptor 1): Behçet disease (ORPHA:117, frequent)
- HMBS (hydroxymethylbilane synthase): Acute intermittent porphyria (ORPHA:79276, occasional)
- EPM2A (EPM2A glucan phosphatase, laforin): Lafora disease (ORPHA:501, frequent)
- SLC19A3 (solute carrier family 19 member 3): biotin-responsive basal ganglia disease (OMIM:607483, 8/12); Infantile spasms-psychomotor retardation-progressive brain atrophy-basal ganglia disease syndrome (ORPHA:263410, frequent)
- ERCC2 (ERCC excision repair 2, TFIIH core complex helicase subunit): Xeroderma pigmentosum-Cockayne syndrome complex (ORPHA:220295, frequent)
- NHLRC1 (NHL repeat containing E3 ubiquitin protein ligase 1): Lafora disease (ORPHA:501, frequent)
- TTR (transthyretin): amyloidosis, hereditary systemic 1 (OMIM:105210, 2/4)
- SLC2A1 (solute carrier family 2 member 1): encephalopathy due to GLUT1 deficiency (OMIM:606777); Classic glucose transporter type 1 deficiency syndrome (ORPHA:71277, frequent)
- SLC25A15 (solute carrier family 25 member 15): Hyperornithinemia-hyperammonemia-homocitrullinuria syndrome (ORPHA:415, frequent); ornithine translocase deficiency (OMIM:238970)
- ERCC5 (ERCC excision repair 5, endonuclease): Xeroderma pigmentosum-Cockayne syndrome complex (ORPHA:220295, frequent)
- POLR3A (RNA polymerase III subunit A): Wiedemann-Rautenstrauch syndrome (ORPHA:3455, frequent)
- C4A (complement C4A (Chido/Rodgers blood group)): Behçet disease (ORPHA:117, frequent)
- HADH (hydroxyacyl-CoA dehydrogenase): Hyperinsulinism due to short chain 3-hydroxylacyl-CoA dehydrogenase deficiency (ORPHA:71212, very frequent)
- PSEN2 (presenilin 2): Early-onset autosomal dominant Alzheimer disease (ORPHA:1020, very frequent); Alzheimer disease 4 (OMIM:606889, 1/2)
- APOE (apolipoprotein E): Alzheimer disease 4 (OMIM:606889, 1/2)
- STAT4 (signal transducer and activator of transcription 4): Behçet disease (ORPHA:117, frequent)
- MEN1 (menin 1): Multiple endocrine neoplasia type 1 (ORPHA:652, occasional)
- PSEN1 (presenilin 1): Early-onset autosomal dominant Alzheimer disease (ORPHA:1020, very frequent)
- PRRT2 (proline rich transmembrane protein 2): Familial or sporadic hemiplegic migraine (ORPHA:569, frequent)

Further genes annotated to more specific terms (4):
OTC, FIG4, MT-TE, DNMT1
